# positive regulation of monocyte chemotaxis

Organism: Homo sapiens
Source: Harmonizome dataset GO Biological Process Annotations 2015
Set type: biological process

Any process that increases the frequency, rate, or extent of monocyte chemotaxis. (Gene Ontology, GO_0090026)

Genes (12):
- AIF1 (allograft inflammatory factor 1)
- CCL2 (C-C motif chemokine ligand 2)
- CCL5 (C-C motif chemokine ligand 5)
- CCR1 (C-C motif chemokine receptor 1)
- CCR2 (C-C motif chemokine receptor 2)
- CREB3 (cAMP responsive element binding protein 3)
- CXCL10 (C-X-C motif chemokine ligand 10)
- CXCL12 (C-X-C motif chemokine ligand 12)
- PLA2G7 (phospholipase A2 group VII)
- S100A14 (S100 calcium binding protein A14)
- S100A7 (S100 calcium binding protein A7)
- SERPINE1 (serpin family E member 1)

Link: http://amigo.geneontology.org/amigo/term/GO:0090026
